Phenotype: erythrodontia
Species: Mus musculus
Database: Mouse Genome Informatics, Mammalian Phenotype annotations of single-gene genotypes
Description: reddish, brown opalescent discoloration of teeth in normal light
Identifier: MP:0030058
Synonyms: red teeth
Parent terms: is a abnormal tooth color

Genes whose perturbation gives this phenotype (1):
- Uros (uroporphyrinogen III synthase): Uros<tm1Cged>/Uros<tm1Cged> PMID:16314073
